Organism: Homo sapiens
Source: miEAA, NPInter mature

microRNAs (33):
hsa-miR-2054, hsa-miR-23c, hsa-miR-23b-3p, hsa-miR-1237-3p, hsa-miR-126-3p, hsa-miR-576-3p, hsa-miR-409-3p, hsa-miR-152-3p, hsa-miR-148b-3p, hsa-miR-3174, hsa-miR-544a, hsa-miR-148a-3p, hsa-miR-4276, hsa-miR-3134, hsa-miR-23a-3p, hsa-miR-1261, hsa-miR-4273, hsa-miR-2117, hsa-miR-1305, hsa-miR-891b, hsa-miR-889-3p, hsa-miR-3182, hsa-miR-3074-3p, hsa-miR-136-3p, hsa-miR-4311,
hsa-miR-656-3p, hsa-miR-143-3p, hsa-miR-130a-3p, hsa-miR-380-3p, hsa-miR-3120-3p, hsa-miR-1972, hsa-miR-410-3p, hsa-miR-1202

microRNA set: ETV1
